microRNA set: DDX1
Species: Homo sapiens
Database: miEAA, NPInter mature

microRNAs (19):
hsa-miR-19b-1-5p, hsa-miR-372-3p, hsa-miR-302b-3p, hsa-miR-1251-5p, hsa-miR-93-3p, hsa-miR-302d-3p, hsa-miR-340-5p, hsa-miR-221-3p, hsa-miR-342-3p, hsa-miR-139-3p, hsa-miR-202-3p, hsa-miR-216a-3p, hsa-miR-324-3p, hsa-miR-302a-3p, hsa-miR-219a-5p, hsa-miR-382-5p, hsa-miR-27b-3p, hsa-miR-3681-3p, hsa-miR-4782-5p
